Set: PMC5952217 F1
Species: Homo sapiens
Database: Enrichr library PFOCR Pathways 2023
Study: PMC5952217
Set type: genes read from a pathway figure of a published paper
Resource: https://pfocr.wikipathways.org/

Genes (12):
AHR, FAS, GPR35, IFNG, IL1B, IL6, IL6R, JAK2, LEPR, MTOR, STAT3, TNF
